Organism: Homo sapiens
Source: Probes & Drugs

Targets (4):
- FTL (ferritin light chain): biochemical pActivity 4.9
- MAPT (microtubule associated protein tau): biochemical pActivity 5.2
- TGR: biochemical pActivity 5.15
- TP53 (tumor protein p53): biochemical pActivity 4.85

Compound: PD231301
